PRKAA1 (Homo sapiens): relations recorded in MSigDB transcription factor motif sets

PRKAA1 has its expression controlled by ATP12A; GATA1; POU1F1.